# SB 206553 hydrochloride

Organism: Homo sapiens
Source: DSigDB
Evidence: ChEMBL activity

Targets (2):
- EHMT2 (euchromatic histone lysine methyltransferase 2): Potency 39810.7 nM
- MPHOSPH8 (M-phase phosphoprotein 8): Potency 39810.7 nM
